# somatic stem cell division

Organism: Mus musculus
Source: Gene Ontology annotations
Aspect: biological process
Evidence codes: IDA direct assay; IGI genetic interaction; IMP mutant phenotype

The self-renewing division of a somatic stem cell, a stem cell that can give rise to cell types of the body other than those of the germ-line.

Genes annotated directly (11):
- Bmi1 (Bmi1 proto-oncogene, polycomb ring finger): acts upstream of or within, IMP PMID:12714971
- Cdkn2a (cyclin dependent kinase inhibitor 2A): involved in, IMP PMID:15964995
- Fubp1 (far upstream element (FUSE) binding protein 1): acts upstream of or within, IMP PMID:26095368
- Fzd7 (frizzled class receptor 7): acts upstream of or within, IMP PMID:19497282
- Hoxb4 (homeobox B4): acts upstream of or within, IDA PMID:12717450
- Notch1 (notch 1): acts upstream of or within, IDA PMID:12717450; IGI with Fgf2 PMID:15509736
- Tgfb2 (transforming growth factor, beta 2): involved in, IDA PMID:14707111
- Vangl2 (VANGL planar cell polarity 2): acts upstream of or within, IMP PMID:19497282
- Wnt3a (WNT family member 3A): acts upstream of or within, IDA PMID:12717450
- Wnt7a (WNT family member 7A): acts upstream of or within, IDA PMID:19497282
- Zfp36l2 (zinc finger protein 36, C3H type-like 2): involved in, IMP PMID:23748442

Further genes annotated to more specific terms (4):
Fut9, Lncpnky, Pofut3, Ulk4

Identifier: GO:0048103
Synonyms: somatic stem cell renewal
Parent terms: is a stem cell division
Child terms with annotated genes: neuronal stem cell division (4)
